microRNA set: fatty acid binding
Species: Homo sapiens
Database: miEAA, miRPathDB GO Molecular function mature

microRNAs (1):
hsa-miR-138-5p
